Phenotype: decreased glutamate dehydrogenase (NADP+) activity
Species: Schizosaccharomyces pombe
Database: PomBase single-locus phenotype annotations
Description: A molecular function phenotype in which the observed rate of glutamate dehydrogenase activity using NAPD+ as a cofactor is decreased.
Identifier: FYPO:0000983
Synonyms: decreased NAD(P)H-dependent glutamate dehydrogenase activity; decreased NADP-GDH activity; reduced glutamate dehydrogenase (NADP+) activity
Parent terms: is a decreased catalytic activity; is a abnormal glutamate dehydrogenase (NADP+) activity
Child terms with annotated genes: decreased glutamate dehydrogenase (NADP+) activity during cellular response to iron ion starvation (1)

Genes whose perturbation gives this phenotype (3):
- gdh1 (NADP-specific glutamate dehydrogenase Gdh1): gdh1delta (deletion, Enzyme assay data) PMID:28982178
- gdh2 (NAD-dependent glutamate dehydrogenase Gdh2): gdh2delta (deletion, Enzyme assay data) PMID:28982178
- pdb1 (pyruvate dehydrogenase e1 component beta subunit Pdb1): agg1-32 (unknown, Enzyme assay data) PMID:7851743

Further genes annotated to more specific terms (1):
fep1
